Organism: Homo sapiens
Source: Harmonizome dataset DISEASES Text-mining Gene-Disease Association Evidence Scores
Set type: disease
Association: gene-disease associations from automated text-mining of biomedical literature
Measurement: association by text-mining

Genes (4):
- ICAM3 (intercellular adhesion molecule 3)
- CD209 (CD209 molecule)
- TNF (tumor necrosis factor)
- F2 (coagulation factor II, thrombin)

Gene set: marburg hemorrhagic fever
A viral infectious disease that is a hemorrhagic fever, has_material_basis_in Marburgvirus, which is transmitted_by contact with the body fluids of an infected person. The infection has_symptom fever, has_symptom chills, has_symptom headache, has_symptom myalgia, has_symptom maculopapular rash on the trunk, has_symptom nausea, has_symptom vomiting, has_symptom chest pain, has_symptom sore throat, has_symptom abdominal pain, has_symptom diarrhea, and has_symptom bleeding. (Human Disease Ontology, DOID_4327)
